Thyroptera tricolor: curated Gene Ontology annotations
Source: UniProt-GOA
Evidence codes: ISS sequence or structural similarity

mitochondrial electron transport, NADH to ubiquinone (biological process, GO:0006120)
- MT-ND2 (NADH-ubiquinone oxidoreductase chain 2): involved in, ISS

mitochondrial respiratory chain complex I assembly (biological process, GO:0032981)
- MT-ND2: involved in, ISS

mitochondrial inner membrane (cellular component, GO:0005743)
- MT-CYB (Cytochrome b): located in, ISS
- MT-ND2: located in, ISS

NADH dehydrogenase (ubiquinone) activity (molecular function, GO:0008137)
- MT-ND2: enables, ISS
